# TRAPPII protein complex

Organism: Homo sapiens
Source: Harmonizome dataset GO Cellular Component Annotations 2025
Set type: cellular component
Association: gene-cellular component associations from curated gene annotations
Measurement: association by literature curation

A complex that mediates intra-Golgi traffic, Golgi exit, endosome-to-Golgi traffic, and the trafficking of autophagy proteins from Golgi to the pre-autophagosomal structure. Binds to a component of the COPI coat. In yeast it includes the following subunits: Bet3 (as homodimer), Bet5, Tca17, Trs20, Trs23, Trs31, Trs33, Trs65, Tr120, Tr130. The whole complex is thought to dimerize with itself. (Gene Ontology, GO_1990071)

Genes (12):
- TRAPPC1 (trafficking protein particle complex subunit 1)
- TRAPPC10 (trafficking protein particle complex subunit 10)
- TRAPPC13 (trafficking protein particle complex subunit 13)
- TRAPPC14 (trafficking protein particle complex subunit 14)
- TRAPPC2 (trafficking protein particle complex subunit 2)
- TRAPPC2L (trafficking protein particle complex subunit 2L)
- TRAPPC3 (trafficking protein particle complex subunit 3)
- TRAPPC4 (trafficking protein particle complex subunit 4)
- TRAPPC5 (trafficking protein particle complex subunit 5)
- TRAPPC6B (trafficking protein particle complex subunit 6B)
- TRAPPC9 (trafficking protein particle complex subunit 9)
- ZNF547 (zinc finger protein 547)

Link: http://amigo.geneontology.org/amigo/term/GO:1990071
